# ZNF114 (zinc finger protein 114)

Organism: Homo sapiens
Source: ChEA3 tissue library, other lower GI
Content: genes co-expressed with the factor in samples of this tissue

Co-expressed genes (300):
RP11-206P5.1, GOLGA8S, SLC26A5, TRIM60P14, RP11-462B18.1, MAK, PRAMENP, RP11-56M3.1, ZNF329, DLEU7, DNAJC28, RP11-326L17.1, PCDHB1, ASB14, ZNF397, SENP7, KIF3A, C17orf67, TATDN2P1, ANKRD34B, PDE6A, RPL21P44, EEF1GP7, AE000661.36, RP11-793I11.1,
AP000619.5, CENPQ, OR4N3P, TMEM233, ZBTB35, RP11-321A17.3, RP11-179A10.2, MRPS31P2, ZNF461, G6PC2, CTD-3006G17.2, HMGA1P3, PIH1D2, AC003682.17, RPS3AP6, ZNF876P, HMGB1P45, ATP1B1P1, OR7E28P, IFT74, DEUP1, P2RX2, CLTRN, AC003989.4, SNIP1,
PPIL3, RP13-228J13.8, YWHAQP5, CRYZL1, AGBL3, ANKRD20A18P, PRRG4, BCAP29, ZNF440, ZNF677, CNTNAP3P2, LYRM7, GCNA, OR7E94P, AP000721.4, OR7E37P, RP11-333E13.4, ZNF527, CCNL2P1, PLA2G3, MAGEB17, POFUT4, RAET1E, PCDHA5, FCF1,
IFT81, EIF4HP2, RPL21P6, ZNF439, NPHP3-ACAD11, RP4-570O12.2, LINC03042, AP000322.53, CH507-396I9.3, CFAP418, AC012066.1, PRIMPOL, LRRC57, ZNF615, GAGE1, TUBB8P7, ZNF419, GABRG3, ERICH3, ZNF600, ZNF713, AC136289.1, CHCHD4P4, ZNF100, YWHAEP7,
GABPB2, RP11-1275J23.3, ZNF766, IZUMO1, RP11-248E9.7, RP11-178C3.1, SLC22A16, CAVIN4, PAAF1, MTND5P26, ZNF487, RBBP6, CTD-2192J16.17, FGFBP3, NAA16, KRT8P23, ZNF791, CYP27C1, ANKRD7, PRP4K, LRRC34, GCFC2, AC007318.5, C18orf32, ARID4B,
DNAL1, CEP57L1, RBM25, RP11-247I13.3, NICN1, COX18, LSM8, GOLGA6L9, RAB39A, LY96, TDP1, TAF1B, SANBR, GPALPP1, CCER2, LUC7L3, DARS1, PRSS33, ZNF506, RP1-199J3.5, OPRM1, KCNJ5, HMGB1, FOXD4, AK7,
TLR5, ZNF793, ZNF486, CBX3, AKAP5, CSMD1, CRLF3, GALR1, FRA10AC1, ZNF790, C12orf60, ARGLU1, MAS1, TSLIG2, TLCD5, RP11-533F5.2, ST8SIA5, RBM43, TMEM232, XG, PGBD4, CYP27B1, SREK1, CLXN, AC008753.3,
SPEF2, ZNF431, HLA-W, C5orf24, ARMC3, DNAI4, FGF9, NPHP1, PGM5P4, LRRC49, RNF115, HNRNPDL, SEPTIN14, IFT56, TMEM67, TADA2A, CCDC121, LANCL3, ADGRD2, MISO1, IFT25, CYP4F62P, DEPDC4, ZNF566, RP11-49C9.2,
RP11-213G2.3, RP11-1H15.1, CORT, ZBTB8A, RP11-281O15.7, RPL6P30, SPAG6, DUSP28, NPFFR1, FAM9B, NEMF, SNRNP48, HEY2, ZNF529, ZBBX, ZNF99, UBE2N, ZNF555, FAM161A, ZNF730, RPF2, FAM234B, RP4-718P11.1, CTB-70D19.1, PURA,
ZNF836, SYT14, RP11-632K20.7, RP11-175B9.2, CDKL1, FGF17, ZNF208, GEMIN2, RPL6P12, CFAP91, SRSF11, ICA1L, TTC23L, TRIM72, PLEKHD1, RP11-366M4.11, PREPL, KIAA1958, EBAG9, ZNF557, ATG14, TSTD2, ZNF684, DDX46, PPIL6,
STRIP2, GRHL1, RP9P, RASSF9, SETD6, SMN2, KLHL31, AP005901.1, PPIL4, ZNF714, CCNE2, ZNF626, MTA3, FBXO43, TBP, YTHDC1, S100PBP, TAF1D, SPDYE20P, RRP15, PPIAL4G, SEC62, ZNF682, DRC9, UBE2D2,
GLB1L3, MRGPRX3, EFCAB11, CDKL3, IMMP1L, ZNF597, BNIP3P27, ERMN, DBF4B, ZNF37BP, EXOSC8, SLC30A8, RP11-927P21.5, ERICH5, RGS12, TRIM55, YWHAE, NOP58, CCP110, CSPG4P12, ZNF630, CCDC39, GGPS1, TRMT9B, SULT1C4
